Relations of Homo sapiens CRACR2B in MSigDB transcription factor motif sets, through Pathway Commons

CRACR2B has its expression controlled by DBP; ELF1; ETS2; IRF8; POU2F1; STAT1; STAT2; TCF3.